Factor: Hnf1a (HNF1 homeobox A)
Organism: Mus musculus
Source: ChIP-Atlas target genes
Method: ChIP-seq peaks within 1 kb of the transcription start site, averaged over public experiments; at most 1,000 genes are listed

Genes ranked by mean peak score (1000):
Klhdc7a, Rassf7, Vkorc1, Hnf1a, Akr1c13, Gramd2b, Akr1c12, Golt1a, Elf3, Ablim1, Arhgap24, Pde4c, Sptssb, Ctso, Gpr39, Sgk2, Hgfac, Mia2, Pigu, Tlcd1, Nek8, Akr1c19, Coa3, Igfbp1, Tle4,
Cdc42ep4, Nr1h4, Baiap2l2, Plekhg3, Tnks2, Pkhd1, Pcbd1, Tbxas1, Prr13, Erln, Eva1b, Arfgap2, Lpp, Cct8, Sult1c2, Ankrd1, Nr2f6, Casp8, Fam20b, Zmynd8, Capn5, Btbd8, Prkar1b, Rassf6, Dnajb4,
Kcnj16, Hoxa10, Angptl8, Gm5148, Slc44a4, C4bp, Clcf1, Zbtb39, Cdh16, Pgap3, Gal3st1, Nt5c2, Sema4a, Tmt1a, Plekha6, Dlgap5, Naa30, Hoga1, Ccdc198, Pcsk9, Slc16a11, Prrt1b, Sfta2, Slc3a1, Yme1l1,
Mastl, Cxcl5, Tmbim6, 2900026A02Rik, Afm, Tmed6, Rab3ip, Aoc1, Pex7, Gsta13, Malrd1, S100a16, Map2k6, Sh3tc1, Ngef, Neu2, Zbtb20, Frk, Carhsp1, Pak4, Kif12, Cep55, Prickle1, Scel, Gcnt2,
Cxcl10, Slc25a4, Rap1gap, Cnksr3, Kifc3, Slc4a2, Prr15l, Usp53, Dnaaf9, Ddx19b, Neurl3, Cntd1, Cflar, Cdhr2, Gsta1, Depdc5, Serpina10, Crb3, Tmem229b, Dusp18, 4921536K21Rik, Esd, Gm4861, Tgif1, Ncald,
Palm3, Dcaf11, Cep170b, Errfi1, Rangap1, Spaca7, Cyp3a13, Smtnl2, Zfp871, Hnf1b, Mtmr11, Tyw3, Cryz, Inmt, Ifit3, Slc6a19, Hnf4g, Wfdc15b, Mtch1, Ptpn13, Colgalt1, Gatad2b, Cfap221, Atp6v0a4, Sash1,
Prrg2, Nosip, Ppp2r5c, Sult1d1, Scpep1, Gpr161, Slco5a1, Rnase4, Ang, Rbpms, Mkrn2os, Garem1, Col4a6, Col4a5, Itm2b, Carmil1, Uri1, Prss23, Ube2f, Pgap1, Rasd1, Ccni, 2010109A12Rik, Snx4, Setd1b,
Adra1b, Ip6k2, Zfp395, Mark3, Naaladl2, Snrpc, Aftph, Slc17a1, Ifit3b, Cacul1, Mrpl21, Ighmbp2, Vps28, Hrob, Mat2b, Ugt1a1, Zfp1, Zfp319, Usb1, Ttc7b, Pla2g7, Suox, Kmt2b, Septin4, Tmem252,
Asmt, Tcaf1, Slc6a13, Pou2af2, Iba57, Cd109, Fcrl1, Rassf1, Sstr2, Il33, Creb5, Dab2, Elf1, Sri, Cutal, Supt7l, Slc4a1ap, Nuf2, Sgk3, Ncbp3, Ggnbp2, Fbxl22, Sipa1l3, Ddx20, Pla1a,
Tpd52, Rcan2, Acp1, Prtn3, Nedd1, Rbms2, Tspo2, Dus1l, Tet2, Psmg3, Mbnl1, Mrpl30, Mitd1, Rpl27, Cpsf1, Lsg1, Tprkb, Nat8f1, Flot2, Syn3, Vps51, Sumf1, Ttc23, Ndufs7, Tiparp,
Sprr1b, Cp, Rbm34, Cobll1, Msh5, Kptn, Tut1, Tmem242, 1110038F14Rik, Emc6, Enpep, Gtpbp1, Ap1g1, Ypel4, Nadk2, Vta1, Chct1, Arpc3, 1110002E22Rik, Dhps, Gjb4, Slc17a4, Ifit2, Smg8, Mtarc2,
Map3k7cl, Samd4, Dffb, Cep104, Pklr, Atp5mc3, Alyref2, Zfp628, Med23, Rprd2, Lims1, Rgl2, Mlf2, Dcun1d1, Prkab2, B4galt7, Ak9, Trmt10a, Mttp, Ccdc88c, Zfat, Acsf3, Cfap298, Wbp4, Gsta3,
Arhgef7, Jrk, Cpn1, Tmbim4, Cnp, Surf6, Depdc7, Akr1c20, Fzd5, Polr2a, Plaur, Gabarapl2, Zbed3, Atl2, Spry1, Rabl3, Gtf2e1, Itprip, Sec22b, Atf6b, Mvb12b, Mrps18c, Helq, Snx30, Frat1,
Mrpl1, Pacsin2, Crebzf, Snrpb2, Slc33a1, Atg101, Drg2, Vasn, Trmt2a, Rpl32l, Ranbp1, Heatr5a, Cox19, Rps19bp1, Veph1, Stat3, Ino80b, Pigm, Snrpd3, Gucd1, Gtf3c6, Mical2, Bms1, Proser1, Nhlrc3,
Cd82, Cpvl, Dennd6b, Spc25, Dnttip2, Cldn10, Vps45, Sspn, Myh9, Wdr36, Usp30, Rad1, Brix1, Akap12, Naf1, Ints12, Gstcd, Ccnt1, Pex3, Dpp4, Adat2, Get1, Rtraf, Rfx5, Zbtb22,
Depp1, Mtif3, Kcp, Trap1, Ncbp2, Mrpl16, Dnajc11, Ccdc57, Ncbp2as2, Stxbp3, Slc30a6, Rdm1, Mtg1, Atad2, Prkaa2, Specc1l, Txnl4b, Dhx38, Tatdn3, Nsl1, Gtf2h3, Eps8, Eif2b1, Rpl9, Lias,
Vps33b, Tmem167b, Ifrd2, Mrpl39, Klhl18, Kif9, Ugt2b34, Rmnd1, Mtf2, Ist1, Crem, Dcph1, Nvl, Psmc2, Dnajc2, Gclm, Smarca2, Spty2d1, Usp43, Commd2, Poldip3, Pcid2, Heca, Cul4a, Sorl1,
Paqr9, Tfrc, Stx18, Pkia, Zbtb40, Senp2, Pradc1, Cct7, Tti2, Timm44, Lrrfip2, Srsf11, Sec31a, Rpf1, Vps18, Ppp4r3b, Zfp106, Tcp11l1, Cited2, Ssbp1, Sh3tc2, Cyp4a30b, Slc39a3, Nfat5, Trmt1,
Spon2, Fkbp15, Rsrc2, Lsm5, Kntc1, Esr1, Dynlt2b, Polr3a, Oasl1, H4c14, Actr3, Utp3, Rasal2, Kansl3, Eif1ad, Banf1, Plscr2, Polq, Krr1, Dhx16, Srp19, Rhobtb3, Pcolce, Lrriq3, Fpgt,
Zfpl1, Ift38, Cdca5, 1700037C18Rik, Rsrc1, Klhdc4, Bcl6, Trp53rkb, Srek1ip1, Psmg1, Cwc27, Naa38, Cyb5d1, Dph1, Abcf2, Vwa5b2, Rab11fip3, Catsperg1, Gm33887, Sde2, Tars2, Igsf5, Tmprss6, Cdc16, Ndufaf1,
Mphosph10, Mcee, Ly6g2, Tmem222, Taf8, Mmadhc, Vps72, Stx16, Mettl25, Ccdc59, Rbm48, Pex1, Shox2, Rreb1, Mrps31, Snrnp200, Dcp1a, 1810024B03Rik, Zfp408, Ube2j2, Mrpl44, Insr, Tma16, Ptpn21, Rnf185,
Nme5, Ncor2, Timcc, Ddost, Med6, Fra10ac1, Gatd3a, Bhlhe40, Nup93, Nsfl1c, Exosc4, Cstf2t, Mks1, Rbbp5, Tmem134, Aip, Tmem245, Myo1c, Slc7a12, Chd3, Slc25a45, Dhx33, Poc1a, Gm13285, Trappc2b,
Mtrnr2l7, Kctd6, Hexim2, Syde1, Ubap2l, Rbm25, Ltap1, Uspl1, Tyw5, Stk17b, Maip1, Dstn, S100a3, Slc37a4, Rnf40, Ddx41, Cfap119, Agfg1, Ube2i, Fkbp4, Pcnx3, Nup54, Mterf4, Map3k11, Hif1an,
Chchd2, Aurkaip1, Mdc1, Anxa13, Abcg2, Tbck, Dcaf10, Aimp1, Ago2, Myof, Cfap20, Nmral1, Polr1has, Polr1h, Timm22, Tbpl1, Sec13, Eif3e, Cox14, Nudt15, Cops8, Cdk5rap1, Ccz1, Acbd6, Zfp78,
Taco1, Aars2, Traf3ip2, Itgb1bp1, Cpsf3, Uroc1, Slc39a11, Rab33b, Psmd3, Znhit3, Snapc2, Ndufa5, Map1lc3a, Asb15, Tmem184c, Them4, Pikfyve, Kat6a, Idh1, Bag6, Slc35f2, Rin1, Ier5, Tnfsfm13, Tnfsf12,
Fam220a, Coa4, Zfp41, Slco1a6, Rrp15, Opa1, Dmap1, Dhx8, AW549877, Tob2, St6gal1, Dynlt2a2, Dynlt2a3, Brms1, Anapc5, Tcf3, Tars1, Pigo, Gprc5c, Ciroz, Ddx56, Cops4, Vamp1, Ugt1a7c, U2surp,
Npas4, Mettl4, Cd200l1, Gins3, Dnaaf10, Rpl38, Pno1, Otud3, Gtf3c3, Ppil3, Nif3l1, Gtf2b, Gm13276, Fibp, Arl6ip5, Rcan1, H2-T24, Dzip1l, Agt, Gpr137b, Zfp521, Serbp1, Robo3, Rnf115, Polr3c,
Akt2, Mthfd1l, Mrpl11, Kctd7, Cyp11a1, Tcaf2, Taf1c, Htra2, Ppid, Mrps33, Epg5, Cyth1, Cox6c, Agk, Tmem101, Ap4e1, Sphk2, Rpl18, Pcdhgc3, Ndufaf7, Klhl20, Flot1, Cebpz, Zscan26, Zfp11,
Yju2, Rps27l, Ptgr2, Dpp9, Cep120, Wdr25, Wars1, Vps37d, Rpl5, Edc4, Arid3a, Zfp113, Slc35b1, Sap30bp, Recql5, Abhd6, Tcea1, Tbc1d19, Ssrp1, Ggt6, Tfpt, Snx1, Rubcn, Prpf31, Nsg2,
Mfap3l, H4c3, Banp, Sirt4, Rab3il1, Ephb3, Atxn7l2, Spring1, Slc9a2, Rnft2, Prpf18, Haspin, Miso1, Dapk3, Trappc9, Lrtm2, Rbm28, Pld2, Nup133, Flywch1, Cutc, Cox15, Tsku, Timm10, Snrnp27,
Pcbp2, Frg1, Eci1, Pigg, Ndufs3, Mrpl3, Kbtbd4, Pfdn4, Noc4l, Mrpl58, Mnd1, Ddx51, Calm2, Aspscr1, Srsf9, Pvr, Mtmr14, Fgd4, Wtap, Dtnb, Gabpb2, Cbr4, Gtpbp3, Zscan21, Ttc32,
Palb2, Dctn5, Cebpd, Uprt, Ncam1, Kazald1, Fbxw8, Tbp, Smim15, Lbp, Ing1, Ess2, Tbc1d14, Tmem203, Rdh14, Otud7b, Ndor1, Mapkapk5, Khsrp, Isy1, Fmn1, Nek7, Lin54, Gba1, Cltc,
Wdr70, Top3b, Mfsd8, Eif3f, Ccar2, Tmem39a, Tmed4, Tex2, Shcbp1, Rps29, Prkag2, Limk2, Tmem144, Slc25a27, Ints1, Cyp39a1, Adamtsl4, Tchp, Rtn3, Ptpn22, Pan2, Cluh, Zfp704, Ylpm1, Rnf187,
Ppp2r5b, Kdm3a, Fbrs, Dusp6, Dctn6, Spata33, Polr1b, Mien1, Mdn1, Glipr1, Chmp1a, Tomm22, Sprr1a, Rxylt1, Tab1, Smurf1, Nrbf2, Maml3, Gns, Ppp1ccb, Ppp1cc, Cldnd2, Arhgef12, Sgms1, Hacl1,
Btd, Zfp623, Zfp560, Ppil4, Parl, Nop14, Grk4, Got2, Atf6, Atxn7l1, Nolc1, Mob4, Mnat1, Yif1a, Prelid2, Pigq, Fzd1, Cdyl, Smchd1, Smarcd1, Rora, Pcx, Fam120b, Cdh17, Tubgcp6,
Trpm3, Slc39a13, Prdm4, Dgat1, Cast, Trmu, Psmf1, Polr3b, Med20, Gm20517, Dmtn, Bysl, Ankle2, Rnps1, Mrgpre, Grb10, Chsy1, Ybey, Wiz, Rps7, Rnf166, Nme1, Nacc2, Mcm3ap, Eef1ece2,
Eef1akmt4, Ctu2, Ankrd40, Alg3, Yipf2, Vps13d, Timm29, Med4, Eapp, Azin1, Sf3a3, Rnf145, Nras, Fem1b, Arhgap18, Abcb8, Rnmt, Mims1, Ddx1, Cystm1, Smarcd2, Drap1, AI837181, Yap1, Pigc,
Lnpep, Gm13290, Gm13289, 4930558K02Rik, Smpd4, Gabpa, Atp5pf, Zcchc4, Ppat, Paics, Mettl26, Meis1, Gtse1, Tfip11, Supv3l1, Ska2, Prr11, Mxi1, Tsen15, Sar1b, Cdiptos, Cdipt, Zfp433, Ift56, Plekhf1,
Gm32687, Slain2, Raf1, Pdss1, Trmt44, Fan1, Ccn2, Zkscan5, Nedd4, Tlk2, Tex14, Prcc, Hjurp, Csf1, Agbl5, A730008H23Rik, Sf3b2, S100a6, Rpl34-ps1, Rpl34, Ermp1, Vamp4, Tspan8, Trib1, Nudt1,
Ccdc88a, Arhgef10l, Usp36, Ptpn14, Tmem176b, Tmem176a, Slc35a3, S100a11, Pop7, Pik3ca, Phrf1, Matr3, Lgals4, Jmjd1c, Tcea3, Stxbp4, Srr, Smg6, Rhot1, Pomt1, Mgst3, Cox11, Ano8, Zc3hc1, Tfap4
